# achromatopsia 2

Organism: Homo sapiens
Source: Alliance of Genome Resources disease annotations
Evidence codes: IAGP association of genotype and phenotype; IEA electronic annotation

An achromatopsia that has material basis in homozygous or compound heterozygous mutation in the CNGA3 gene on chromosome 2q11.

Associated genes (1):
- CNGA3 (cyclic nucleotide gated channel subunit alpha 3): implicated via orthology, IEA based on Cnga3 (Mmu) | implicated, IAGP

Identifier: DOID:0110007
Synonyms: ACHM2; CNGA3-RELATED RETINOPATHY; RMCH2; Rod monochromacy 2; Rod monochromatism 2; total color blindness
Parent terms: is a autosomal recessive disease; is a achromatopsia
